# GFPT1

Organism: Homo sapiens
Source: Harmonizome dataset Pathway Commons Protein-Protein Interactions
Set type: interacting protein
Association: protein-protein associations from low-throughput or high-throughput protein-protein interaction data
Measurement: association by data aggregation

glutamine--fructose-6-phosphate transaminase 1. This gene encodes the first and rate-limiting enzyme of the hexosamine pathway and controls the flux of glucose into the hexosamine pathway. The product of this gene catalyzes the formation of glucosamine 6-phosphate. [provided by RefSeq, Sep 2008] (NCBI Entrez Gene Database, 2673)

Genes (902):
AAK1, AARS1, ABCA1, ABCA9, ABCB1, ABCD1, ABL2, ABLIM3, ABRA, ACACA, ACACB, ACLY, ACOT8, ACOX3, ACTB, ACTC1, ACTG1, ACTG2, ACTN1, ACTN2, ACTN3, ACTN4, ACVR1, ACVR1B, ACVR2B,
ADAM28, ADAMTS20, ADCK1, ADD3, ADK, ADNP, AFF4, AFG3L2, AGK, AGL, AGPAT1, AGPAT5, AHCY, AHNAK, AHNAK2, AIFM2, AIMP1, AJAP1, ALAD, ALDH18A1, ALDH1L2, ALDH2, ALDOA, ALG3, ALPK3,
AMOT, ANAPC5, ANAPC7, ANLN, ANP32A, ANXA2, AP1B1, AP2A1, AP2B1, AP2M1, AP3B1, AP4B1, APEH, ARAF, ARFGAP1, ARG1, ARHGAP4, ARHGEF2, ARHGEF6, ARHGEF7, ARID4B, ARID5B, ATAD1, ATAD3A, ATAD3B,
ATAD3C, ATF2, ATG7, ATL3, ATM, ATP1A1, ATP1A2, ATP1A3, ATP1A4, ATP2A1, ATP2A2, ATP2A3, ATP2B1, ATP2B2, ATP2B3, ATP2B4, ATP4A, ATP5F1A, ATP5F1B, ATP5F1C, ATP5PO, ATP6V1A, ATP6V1B2, ATP6V1D, ATP6V1H,
ATXN10, AURKA, AURKB, AZI2, BABAM2, BAG6, BAHCC1, BAIAP2L1, BCLAF1, BICRA, BMP2K, BMPR1A, BPTF, BRAF, BRD10, BRD3, BRWD1, BTK, BUB1, BUB3, BUD13, BZW2, C2CD5, C4A, CACNA1G,
CAD, CALCOCO2, CALD1, CAMK2A, CAMK2B, CAMK2D, CAMK2G, CAMKK2, CAND1, CANX, CAP1, CAPN2, CAPZA1, CARD9, CARS1, CAT, CAVIN3, CBFB, CCM2L, CCNH, CCT2, CCT3, CCT5, CCT6A, CCT7,
CCT8, CDC26, CDC37, CDC42EP1, CDK1, CDK12, CDK2, CDK5, CDK5RAP2, CDK7, CDK9, CDV3, CENPV, CEP170, CEP170B, CEP55, CFAP91, CFL1, CHAF1B, CHI3L1, CILK1, CKAP4, CLEC11A, CLGN, CLK1,
CLSTN1, CLTC, CNOT10, CNOT11, CNOT3, CNOT4, CNTN5, COLGALT1, COPA, COPB1, COPB2, COPE, COPG1, COPG2, COQ8A, CORO7, CPSF2, CPSF6, CPT1A, CROCC, CSDE1, CSE1L, CSF1, CSK, CSMD2,
CSNK1A1, CSNK1D, CSNK1E, CSNK1G3, CSNK2A1, CSNK2A2, CSNK2B, CSTF3, CTBP1, CTNNA1, CTNNB1, CTNND1, CTPS1, CTPS2, CTR9, CTTN, CUL4A, CUL4B, CYBA, CYFIP1, CYFIP2, CYP2U1, CYRIA, CYRIB, DACT1,
DARS1, DCK, DCP2, DCTN2, DCTPP1, DDB1, DDOST, DDR1, DDX21, DDX24, DDX3X, DDX47, DDX51, DENND3, DENND6B, DFFA, DHCR24, DHCR7, DHX15, DHX58, DHX9, DIP2B, DIRAS2, DKC1, DLST,
DNAH8, DNAJA1, DNAJA2, DNAJB12, DNAJC9, DNM1, DNM1L, DNM2, DNM3, DOCK8, DOK1, DOK2, DPM1, DPYSL2, DTX3L, DUSP15, DYNC1I2, DYNC1LI1, DYNC1LI2, DYNLRB1, DYRK1A, DYRK1B, EEF1D, EEF1G, EEF2,
EFTUD2, EHHADH, EIF2AK1, EIF2AK4, EIF3B, EIF3D, EIF3F, EIF3H, EIF3J, EIF4A1, EIF4A2, EIF4G1, EIF4G3, ELAVL1, ELFN1, ELMO2, EP400, EPC1, EPHB1, EPHB2, EPHB4, ERBIN, ERGIC3, ERLIN1, ERLIN2,
ERP44, ESYT1, ESYT2, ETV3, ETV6, EXOC5, EXOSC1, EXOSC9, FAF2, FAM117B, FANCM, FAR1, FASN, FASTKD1, FDFT1, FER, FERMT3, FGFR1, FIP1L1, FKBP8, FLCN, FLNA, FN1, FNIP1, FOSL2,
FOXC2, FRMD6, FRMPD4, FRYL, FYN, FZD10, FZR1, G3BP1, GABRR1, GAK, GALK1, GAPVD1, GARS1, GART, GEMIN5, GFPT2, GMPS, GNA12, GNA13, GNAI2, GNAI3, GNAL, GNAO1, GNAS, GNAT3,
GPR158, GRAMD1A, GRK2, GRK3, GSK3A, GSK3B, GTF3C2, GTF3C4, GYG1, GYS1, H1-1, H2AC4, H2AZ1, H2BC14, H3-3A, H4C6, HACD3, HADHA, HADHB, HARS1, HAT1, HCFC2, HCK, HEATR3, HIPK1,
HIRA, HK1, HLA-B, HNRNPC, HNRNPD, HNRNPH1, HNRNPM, HNRNPR, HOXA10, HOXB5, HRNR, HSD17B4, HSP90AA1, HSP90AA2P, HSP90AA4P, HSP90AB1, HSP90AB2P, HSP90AB4P, HSP90B1, HSPA9, HSPB1, HSPD1, IARS1, IDH1, IDH2,
IGF2BP2, IKBIP, IKBKB, IKBKG, IL16, IL1B, ILF3, ILKAP, IMMT, IMPDH2, INPPL1, INSM1, IPO5, IPO7, IPO8, IPO9, IQSEC1, ITGAL, ITGB2, JAK1, JAK2, JCAD, JUN, JUP, KALRN,
KANK2, KARS1, KCNG3, KCTD12, KHSRP, KIAA0319, KIF12, KIF20B, KIF5A, KIF5B, KIF5C, KIT, KLC1, KLF10, KMT2A, KPNA6, KPNB1, KTN1, LAD1, LANCL1, LARP7, LARS1, LBX2, LCN12, LCP1,
LGALS1, LGALS7B, LIMA1, LIMK1, LIMK2, LIMS1, LMAN2, LMNA, LMNB1, LMNB2, LOX, LPCAT1, LPCAT2, LRP1B, LRPPRC, LRRC8C, LSM14A, LSR, LUZP1, LYN, LZTS2, M6PR, MAGEB10, MAGI1, MAP1A,
MAP2K2, MAP3K1, MAP3K11, MAP3K2, MAP3K3, MAP3K4, MAP3K5, MAP3K6, MAP3K7, MAP4K2, MAP4K5, MAP7D1, MAPK1, MAPK14, MAPK3, MAPK6, MAPK8, MAPK9, MARK2, MARK3, MARK4, MARS1, MARVELD2, MAST3, MAST4,
MATN4, MATR3, MAX, MCF2L2, MCM2, MCM4, MCM6, MCM7, MCTP2, MED12L, MELK, MFHAS1, MIB1, MIDEAS, MIOS, MLF2, MLLT1, MNAT1, MOGS, MRGBP, MRPL14, MRTFA, MSH2, MTA2, MTRF1,
MUC3A, MUC5AC, MYC, MYH9, MYO18A, MYO1C, MYO1D, MYO1E, MYO1F, NAIP, NAV3, NCAPG, NCBP1, NCK2, NCKAP1L, NCOR1, NCOR2, NCSTN, NDUFS1, NEDD8, NEK11, NEK9, NFIL3, NIBAN1, NLK,
NOMO1, NOMO2, NONO, NOP2, NOP56, NPC1L1, NPR1, NPTX2, NQO2, NRDC, NRF1, NSF, NTRK1, NUCLEOLIN, NUP88, NUP98, OBSCN, OGDH, OGDHL, OLA1, OPHN1, OPLAH, OSBP, OTUD4, OTULINL,
PABPC1, PABPC3, PABPC4, PADI2, PAICS, PAK4, PALD1, PARS2, PCBP1, PCBP2, PDCD6IP, PDE4A, PDHA1, PDHA2, PDHB, PDIA6, PDLIM4, PDPK1, PDS5B, PFDN2, PFKL, PFKP, PGD, PHF20, PHF6,
PHGDH, PIK3CG, PIP4K2C, PITX2, PKM, PKMYT1, PKN1, PKN3, PKP2, PKP3, PLA2G4A, PLAA, PLEC, PLEKHH1, PLIN3, PLK4, PLOD1, PLOD2, PLS1, PLS3, PML, POLD1, POLG, POLR3A, POP4,
PPA2, PPAN, PPIP5K2, PPP1CA, PPP1CB, PPP1CC, PPP1R12A, PPP2CB, PPP2R2A, PPP2R3B, PPT1, PREX2, PRG4, PRKAA1, PRKAA2, PRKAB1, PRKAB2, PRKACA, PRKACB, PRKAG1, PRKAG2, PRKAR1B, PRKCA, PRKCB, PRKCD,
PRKCQ, PRKD2, PRKDC, PRMT1, PRMT3, PRMT5, PRPF3, PRR11, PRR4, PRRC2A, PSMA3, PSMC1, PSMC3, PSMC4, PSMC5, PSMC6, PSMD1, PSMD11, PSMD12, PSMD13, PSMD14, PSMD2, PSMD3, PSMD6, PSMD7,
PTBP1, PTK2, PTK2B, PTPN18, QARS, QPCTL, RAB11FIP5, RAD50, RAG1, RALGAPA1, RARS1, RB1CC1, RBBP4, RBFA, RBFOX2, RBM10, RBM14, RBM39, RBX1, RFX7, RGS7, RIMS2, RIPK2, RNH1, RNPEP,
RO60, RPL26L1, RPLP0, RPP30, RPRD2, RPS16, RPS2, RPS21, RPS27L, RPS6KA1, RPS6KA2, RPS6KA3, RRM1, RRP1B, RSRC2, RUNX1, RUNX2, SACK1A, SACS, SAMD9L, SART3, SBNO2, SCAMP3, SCCPDH, SCFD2,
SCYL1, SDAD1, SDF4, SDHA, SEC11C, SEC16A, SEC23A, SEC23B, SEC63, SERPINB8, SERPINH1, SETX, SF1, SF3A1, SFXN3, SGO2, SH3BP1, SH3PXD2A, SH3RF1, SHANK2, SHC1, SHE, SIK2, SIK3, SIPA1L1,
SIPA1L3, SIRT7, SLC1A5, SLC25A10, SLC25A12, SLC25A13, SLC25A24, SLC3A2, SLC7A5, SLK, SMARCA5, SMARCB1, SMC1A, SMC6, SMTN, SMYD4, SNRPD2, SNRPF, SNTB2, SNW1, SNX19, SPATA31H1, SPEG, SQOR, SRC,
SRPRA, SRRM2, SSB, ST6GAL2, ST6GALNAC6, STAT3, STIM1, STIM2, STK16, STT3B, STXBP2, SUCLG1, SUCLG2, SUMO1, SUMO2, SUN2, SURF4, SYK, SYNCRIP, SYNE1, TAF2, TANK, TAOK1, TAOK3, TARS1,
TBK1, TBKBP1, TBL2, TDG, TEC, TECR, TENM2, TESK2, TEX2, TGFBR1, THRAP3, TIMM50, TMEM131L, TMEM94, TMPO, TMPRSS11A, TMX1, TNFRSF14, TNFRSF18, TNIK, TNK1, TNK2, TNPO1, TNPO2, TNR,
TNS2, TPH1, TPP1, TRABD2A, TRAK1, TRAP1, TRIM28, TRIP13, TRPM1, TRRAP, TTC1, TTC7A, TTN, TUBA1B, TUBA4A, TUBAL3, TUBB1, TUBB3, TUBB4A, TUBB6, TUBB8, TUFM, TXN, TYK2, UBA1,
UBA52, UBA7, UBC, UBE3C, UBTF, ULK1, ULK3, UQCRC2, UQCRFS1, USP10, USP15, USP36, USP39, USP48, UTP18, VARS1, VCP, VDAC2, VPS35, WASHC5, WDFY3, WDR43, WDR77, WEE1, WIPF1,
XKRX, XPO1, XPO4, XPO7, XPOT, XRCC4, XRCC5, XRCC6, XRN2, XYLT1, YAF2, YES1, ZBTB18, ZBTB40, ZC3H18, ZC3H7B, ZFHX3, ZMPSTE24, ZNF106, ZNF185, ZNF354B, ZNF541, ZNF586, ZNF703, ZNF740,
ZWILCH, ZZEF1

Link: http://www.ncbi.nlm.nih.gov/gene/2673
